Organism: Danio rerio
Source: Gene Ontology annotations
Aspect: cellular component
Evidence codes: IBA biological aspect of ancestor; IEA electronic annotation; ISS sequence or structural similarity

Genes annotated directly (3):
- orc1: part of, IBA
- lrwd1 (leucine-rich repeats and WD repeat domain containing 1): part of, ISS; IBA
- orc3: part of, IEA; IBA

GO term: nuclear origin of replication recognition complex
A multisubunit complex that is located at the replication origins of a chromosome in the nucleus.
Identifier: GO:0005664
Synonyms: eukaryotic ORC; nuclear ORC
Parent terms: is a origin recognition complex; is a nuclear protein-containing complex; part of nuclear chromosome
